Q fever
Homo sapiens, Rat Genome Database disease ontology annotations

A primary bacterial infectious disease that is a zoonotic infectious disease affecting multiple organs, has material basis in Coxiella burnetii, which is transmitted by inhalation of air contaminated by barnyard dust containing dried placental material, birth fluids, or excreta of infected herd animals, transmitted by ingestion of contaminated milk, transmitted by tick bites and transmitted by contact with infected person. The infection has symptom fever, has symptom headache, has symptom cough, has symptom pleuritic chest pain, has symptom myalgia and has symptom arthralgia.

Identifier: DOID:11100
Synonyms: Acute Q Fever; Acute Q Fevers; Chronic Q Fever; Chronic Q Fevers; Coxiella burnetii Fever; Coxiella burnetii Fevers
Parent terms: is a primary bacterial infectious disease; is a Gram-Negative Bacterial Infections
Evidence codes: EXP inferred from experiment; IEP expression pattern

Genes annotated directly (6):
- ADA (adenosine deaminase): IEP PMID:9255891
- LSS (lanosterol synthase): EXP from CTD PMID:16469060
- DHCR24 (24-dehydrocholesterol reductase): EXP from CTD PMID:16469060
- HMGCR (3-hydroxy-3-methylglutaryl-CoA reductase): EXP from CTD PMID:16469060
- FLOT1 (flotillin 1): EXP from CTD PMID:16469060
- LDLR (low density lipoprotein receptor): EXP from CTD PMID:16469060
